binding
Rattus norvegicus, Gene Ontology annotations

The selective, non-covalent, often stoichiometric, interaction of a molecule with one or more specific sites on another molecule.

Identifier: GO:0005488
Parent terms: is a molecular_function
Child terms with annotated genes: nucleic acid binding (4322); chromatin binding (658); antigen binding (84); protein binding (7268); macrolide binding (5); odorant binding (80); lipid binding (788); toxic substance binding (14); cyclosporin A binding (5); amino acid binding (66); intermediate filament binding (13); carbohydrate binding (270); pigment binding (1); beta-endorphin binding (1); tetrahydrobiopterin binding (3); small molecule binding (4574); peptide binding (195); hormone binding (96); amine binding (20); kinetochore binding (6); molybdopterin cofactor binding (9); protein-containing complex binding (1572); tetrapyrrole binding (191); diazepam binding (3); extracellular matrix binding (71); prosthetic group binding (2); modified amino acid binding (110); polychlorinated biphenyl binding (1); flavonoid binding (2); carbohydrate derivative binding (2013); oligopeptide binding (20); nucleoside phosphate binding (1972); catecholamine binding (13); sulfur compound binding (248); melatonin binding (1)
Aspect: molecular function
Further genes annotated only to more specific terms: 13063
Evidence codes: IPI physical interaction

Genes annotated directly (1):
- Srd5a2 (steroid 5 alpha-reductase 2): enables, IPI with PubChem_Compound:57363 PMID:9328210
